Module: Monocyte surface signature (S4)
Species: Homo sapiens
Database: Blood transcription modules (Li and others, 2014)

Genes (94):
SIGLEC9 ASGR2 SLC40A1 LILRB1 APCDD1 ASGR1 TLR4 BRI3 CD93 MGAM S1PR3 MCEMP1 SLC46A2 CD163 FPR1 C5AR1 TLR1 CD4 KCNQ1 GPER1 MS4A6A PTAFR VSIR AGTRAP TMEM154
PLXND1 ITGAM ABCA1 LTBR NRROS PTPRE CCR1 FCAR FCGR1BP ADGRD1 MFSD1 FPR2 TLR5 CD33 CYBRD1 TNFSF12 LILRB3 SPNS1 TMEM121B FCER1A NFAM1 PECAM1 SLC7A7 TNFRSF1B CD302
VNN2 CLEC12A HCAR3 PLPPR2 STEAP4 GLIPR1 IL1R2 P2RY2 VSTM1 CCR2 ADGRE1 MARCO ANO10 P2RY13 FXYD6 SLC16A3 CD36 HLA-DRB4 P2RX1 MBOAT7 TMTC2 MCTP1 FCGR2A KCNE3 PTGIR
SIRPB1 SLC24A4 FCGRT PIP4P2 LRP1 SLC11A1 DYSF TNFRSF10B LILRB2 IL6R CLEC12B PYCARD ADGRE2 TLR2 JAML TMEM71 CSF3R TREM1 C1orf162
